Organism: Homo sapiens
Source: Harmonizome dataset TISSUES Text-mining Tissue Protein Expression Evidence Scores
Set type: tissue
Association: protein-tissue associations from automated text-mining of biomedical literature
Measurement: association by text-mining

Genes (35):
CD22 OCA2 GEMIN4 ACP3 CD19 IFNA1 ITGAX INTU ITGAE AKAP17A NDUFAB1 CDA LSP1 CD1A SLC35B2 CD5 BTK IL2 TNF ITGB7 CD52 SPTB IL4 CXCR5 MAPK1
ADA IL6 IL2RA ANXA1 PNP CCR6 MAG CD40LG LTA CCL4

Set: hairy cell leukemia cell
A form of chronic leukemia marked by splenomegaly and the large, mononuclear, villus-covered cells called hairy cells in the bone marrow, spleen, liver, and peripheral blood. (BRENDA Tissue and Enzyme Source Ontology, BTO_0003682)
